# paranodal junction

Organism: Homo sapiens
Source: Harmonizome dataset GO Cellular Component Annotations 2023
Set type: cellular component
Association: gene-cellular component associations from curated gene annotations
Measurement: association by literature curation

A highly specialized cell-cell junction found in vertebrates, which forms between a neuron and a glial cell, and has structural similarity to Drosophila septate junctions. It flanks the node of Ranvier in myelinated nerve and electrically isolates the myelinated from unmyelinated nerve segments and physically separates the voltage-gated sodium channels at the node from the cluster of potassium channels underneath the myelin sheath. (Gene Ontology, GO_0033010)

Genes (1):
SIRT2

Link: http://amigo.geneontology.org/amigo/term/GO:0033010
